GPHN (Homo sapiens): relations recorded in MSigDB transcription factor motif sets

GPHN has its expression controlled by DDIT3; EGR1; EGR2; EGR3; IL10; MAZ; MEIS1; MYB; MYOD1; NR1H4; RELA; SP1; STAT3; STAT4; STAT6; TGIF1; ZBTB14.